# Primary hyperoxaluria type 1

Organism: Homo sapiens
Source: Orphanet rare diseases and associated genes

Associated genes (1):
- AGXT (alanine--glyoxylate aminotransferase): disease-causing germline mutation(s)

Identifier: ORPHA:93598
Parent terms: is a Disorder of peroxisomal alpha-, beta- and omega-oxidation; is a Primary hyperoxaluria
